microRNA set: NONHSAG041476
Species: Homo sapiens
Database: miEAA, NPInter precursor

microRNAs (1):
hsa-mir-222
